Organism: Candida albicans SC5314
Source: Gene Ontology annotations
Aspect: biological process
Evidence codes: IBA biological aspect of ancestor

Genes annotated directly (3):
- CAALFM_C604560WA (uncharacterized protein): involved in, IBA
- CAALFM_CR09510CA (uncharacterized protein): involved in, IBA
- CAALFM_CR08920WA (uncharacterized protein): involved in, IBA

GO term: fatty acid beta-oxidation using acyl-CoA dehydrogenase
A fatty acid beta-oxidation pathway in which the initial step of each oxidation cycle, which converts an acyl-CoA to a trans-2-enoyl-CoA, is catalyzed by acyl-CoA dehydrogenase; the electrons removed by oxidation pass through the respiratory chain to oxygen and leave H2O as the product. Fatty acid beta-oxidation begins with the addition of coenzyme A to a fatty acid, and ends when only two or three carbons remain (as acetyl-CoA or propionyl-CoA respectively).
Identifier: GO:0033539
Parent terms: is a fatty acid beta-oxidation
